# tj (traffic jam)

Organism: Drosophila melanogaster
Source: GTRD 18.06
Method: at least one ChIP-seq meta-cluster of the factor in the promoter, -1000 to +100 bp from the transcription start site

Bound genes (416):
ab, Acp26Aa, Acp26Ab, Acp62F, Acsf2, Alh, amon, apt, ArfGAP1, armi, AsnS, asRNA:CR43426, asRNA:CR43478, asRNA:CR43480, asRNA:CR44062, asRNA:CR44600, asRNA:CR45813, Atf6, Atx2, aus, babos, bbg, bdl, be, betaTub97EF,
blow, bond, bou, bru2, Btk, btsz, Bx, Cad74A, CAH8, Cam, caps, capu, CD98hc, CG10098, CG10184, CG10435, CG10814, CG10931, CG11089, CG11145, CG11170, CG11378, CG11380, CG11400, CG1142,
CG11892, CG12075, CG12206, CG12268, CG12316, CG12398, CG12643, CG12945, CG12986, CG13078, CG13114, CG13218, CG13227, CG13384, CG13501, CG13616, CG13840, CG13992, CG14131, CG14187, CG14309, CG14556, CG14606, CG14624, CG14762,
CG14968, CG15071, CG15141, CG15458, CG15747, CG15800, CG1607, CG16762, CG17169, CG17321, CG17544, CG17839, CG2145, CG2493, CG2701, CG2930, CG30015, CG30411, CG31038, CG31174, CG31431, CG31729, CG32259, CG32369, CG32388,
CG32428, CG32572, CG33120, CG33158, CG33648, CG34207, CG34244, CG34325, CG34347, CG3939, CG42336, CG42445, CG42741, CG42747, CG4325, CG43439, CG43630, CG43919, CG44094, CG44098, CG44253, CG45544, CG4577, CG5004, CG5112,
CG5131, CG5174, CG5321, CG5555, CG5707, CG5888, CG6231, CG6836, CG6959, CG7059, CG7362, CG7460, CG7546, CG7675, CG7906, CG7963, CG7997, CG8001, CG8303, CG8507, CG8679, CG9098, CG9360, CG9400, CG9416,
CG9737, chas, chrb, Chsy, Cht2, cic, cindr, Cipc, Cln3, ClpP, Col4a1, cona, Coop, CR33294, Csk, Ctns, DAAM, dib, Dll, dpr14, drd, drl, dsb, Dyro, dysf,
east, eIF2Bbeta, eIF4E5, Elal, Elp6, Esp, eya, eyg, Fas2, Fatp2, FBgn0019643, FBgn0036998, FBgn0260388, Fcp3C, fkh, Flad2, fru, Fs, Fs(2)Ket, FucTB, GCS2beta, geko, GILT2, GLS, Gmap,
Gnpat, grp, Gs2, hdly, Hecw, Herc4, Hibch, Hr3, hts, Idgf1, Idgf2, Ids, Ilp6, Ilp7, Iris, jbug, jing, jus, Kal1, Kank, Kebab, klar, kuk, LanB2, Ldh,
lectin-22C, Lim1, Lip4, Lis-1, LManI, lncRNA:CR43126, lncRNA:CR43174, lncRNA:CR43643, lncRNA:CR43752, lncRNA:CR43762, lncRNA:CR43966, lncRNA:CR44145, lncRNA:CR44218, lncRNA:CR44281, lncRNA:CR44313, lncRNA:CR44544, lncRNA:CR44553, lncRNA:CR44584, lncRNA:CR44776, lncRNA:CR45025, lncRNA:CR45043, lncRNA:CR45250, lncRNA:CR45265, lncRNA:CR45460, lncRNA:CR45564,
lncRNA:CR45585, lncRNA:CR45753, lncRNA:CR45906, lncRNA:CR46006, lncRNA:CR46060, lncRNA:CR46075, lncRNA:CR46220, lolal, M7BP, mael, Mal-A5, MED16, Mes2, mfas, mfr, MFS16, mi, mir-2496, mir-4955, mir-92a, mir-966, mir-996, mlt, Mmp2, Mnr,
msi, Msr-110, Mst87F, mtd, mtgo, mthl10, mthl9, mute, Mvb12, myd, Myo61F, MYPT-75D, Ncc69, ND-23, Nepl19, Nepl20, Nepl4, Nhe3, Nup205, Nup62, Obp19a, Obp99a, ocm, Octalpha2R, ogre,
olf413, ome, Os-C, Oscillin, p, papi, path, Pbp95, pdgy, pdm3, Pfas, Pgant7, pgc, PIG-K, pinta, pippin, pnt, Polr2H, Polr2J, Prx1, psq, Ptp52F, Ptp99A, Ptpmeg2, pum,
pyd, qtc, RabX1, Rac2, RapGAP1, RecQ4, RhoGAP18B, RhoGEF64C, Rpi, Rpn11, RpS15Aa, RpS23, RpS24, RpS5b, S6kII, S6KL, sad, scat, shot, sim, snu, sob, spo, SPoCk, spri,
squ, Srg1, srp, St4, stg, Strn-Mlck, stumps, sturkopf, Su(dx), su(r), sub, Taf8, tal-1A, tal-2A, tal-3A, tal-AA, Tango5, tapas, ths, Timp, tkv, TM9SF2, Tob, tobi, tRNA:Ala-AGC-1-1,
tRNA:Ala-AGC-2-1, tRNA:Ala-AGC-2-10, tRNA:Ala-AGC-2-5, tRNA:Ala-AGC-2-6, tRNA:Ala-AGC-2-7, tRNA:Gln-CTG-2-1, tRNA:Leu-CAA-2-2, tRNA:Phe-GAA-1-8, tRNA:Pro-AGG-1-1, tRNA:Pro-TGG-1-3, tRNA:Pro-TGG-1-4, tRNA:Pro-TGG-1-5, tRNA:Ser-GCT-2-1, tRNA:Tyr-GTA-1-2, tRNA:Tyr-GTA-1-3, tRNA:Tyr-GTA-1-4, trol, Tsp5D, Tsp66E, Tsp74F, TyrR, TyrRS, Ucp4C, Ufm1, Ugalt,
Ugt36D1, unc-119, Vap33, veil, Vm26Aa, Vm34Ca, wb, wbl, wgn, wnd, wtrw, Xrcc2, yin, Yp2, Zasp52, Zip89B
